Pathway: methadone pharmacodynamics pathway
Species: Homo sapiens
Database: Rat Genome Database Pathway Ontology annotations
Description: The pathway of methadone-target interaction and of the biochemical or physiological responses to drug. Methadone binds the mu-opioid receptor of sensory neurons triggering downstream cascades that activate potassium channels while inactivating calcium channels. Genetic variations can cause differences in the response of the organism to the drug.
Identifier: PW:0001941
Parent terms: is a methadone drug pathway
Evidence codes: EXP inferred from experiment

Genes annotated directly: EXP from SMPDB (36):
- ADRA1A (adrenoceptor alpha 1A)
- ATP1A1 (ATPase Na+/K+ transporting subunit alpha 1)
- ATP1A2 (ATPase Na+/K+ transporting subunit alpha 2)
- ATP1A3 (ATPase Na+/K+ transporting subunit alpha 3)
- ATP1A4 (ATPase Na+/K+ transporting subunit alpha 4)
- ATP1B1 (ATPase Na+/K+ transporting subunit beta 1)
- ATP1B2 (ATPase Na+/K+ transporting subunit beta 2)
- ATP1B3 (ATPase Na+/K+ transporting subunit beta 3)
- ATP1B4 (ATPase Na+/K+ transporting family member beta 4)
- CACNA1A (calcium voltage-gated channel subunit alpha1 A)
- CACNA2D2 (calcium voltage-gated channel auxiliary subunit alpha2delta 2)
- CACNB1 (calcium voltage-gated channel auxiliary subunit beta 1)
- CHRNA4 (cholinergic receptor nicotinic alpha 4 subunit)
- CHRNB2 (cholinergic receptor nicotinic beta 2 subunit)
- CYP2B6 (cytochrome P450 family 2 subfamily B member 6)
- CYP2C19 (cytochrome P450 family 2 subfamily C member 19)
- CYP2C8 (cytochrome P450 family 2 subfamily C member 8)
- CYP2D6 (cytochrome P450 family 2 subfamily D member 6 (gene/pseudogene))
- CYP3A4 (cytochrome P450 family 3 subfamily A member 4)
- CYP3A7 (cytochrome P450 family 3 subfamily A member 7)
- DRD1 (dopamine receptor D1)
- FXYD2 (FXYD domain containing ion transport regulator 2)
- GRIN1 (glutamate ionotropic receptor NMDA type subunit 1)
- GRIN2A (glutamate ionotropic receptor NMDA type subunit 2A)
- GRIN3A (glutamate ionotropic receptor NMDA type subunit 3A)
- HTR1A (5-hydroxytryptamine receptor 1A)
- KCND2 (potassium voltage-gated channel subfamily D member 2)
- KCNIP2 (potassium voltage-gated channel interacting protein 2)
- OPRM1 (opioid receptor mu 1)
- PCSK2 (proprotein convertase subtilisin/kexin type 2)
- POMC (proopiomelanocortin)
- SCN10A (sodium voltage-gated channel alpha subunit 10)
- SCN1B (sodium voltage-gated channel beta subunit 1)
- SLC6A2 (solute carrier family 6 member 2)
- SLC6A3 (solute carrier family 6 member 3)
- SLC6A4 (solute carrier family 6 member 4)
